# renal cortex

Organism: Sus scrofa
Source: TISSUES (Jensen lab), knowledge channel; confidence from 1 to 5
Aspect: BrendaTissueOBO

Cortex of kidney.

Genes annotated directly: confidence 4, UniProtKB-RC (6):
ATP6V1A DPEP1 FBP1 RENBP SLC22A6 SLC28A1

Identifier: BTO:0001166
Parent terms: part of kidney
